Organism: Mus musculus
Source: MSigDB 2026.2.Mm, Mammalian Phenotype Ontology

Members (220):
Mbnl2, Gpr82, Limch1, Echs1, Oxt, Dtnbp1, Ipp, Loxl1, Acsf2, Sfpq, Id2, Tnc, Npm3, Rab3a, Hcrtr2, Gimap6, Zfhx3, Csnk1d, Per1, Slc5a5, Ngb, Kdm1a, Gpr45, Hsd17b2, Fah,
Rimklb, Tnfrsf1a, Fos, Nos2, Cldn19, Ncam1, Ppp1r9b, Stx16, Chrm3, Hrh1, Tlcd5, Idua, Abca7, Atoh7, Vgf, Plekha3, Bhlhe40, Zfp689, Crem, P2rx7, Fgf2, Slc1a3, Ptpn5, Efna4, Phlpp1,
Cacna1b, Ebf2, Heyl, Slc18a2, Cry2, Slc8b1, Tph2, Mag, Hsd17b1, Npy2r, Pold2, Gria3, Vip, Tppp, Dcaf10, Fmr1, Jam3, Bmal1, Mchr1, Myh1, Dnajb12, Rab5a, Fosb, Otc, Ghrhr,
Ncald, Maoa, Dnaja4, Magel2, Tshr, Ube3a, Syt10, Tmem79, Foxo3, Per2, Hnmt, Hsf1, Kif3c, Usp2, Cbln3, Glycam1, Lta, Per3, Lgals3, Ptpru, Dnajc14, Serpinb5, Slc2a1, Pibf1, Hprt1,
Rab27b, Dbp, Cry1, Zfyve26, Nfatc4, Nono, Chrnb2, Rgs16, Lrrc49, Rasa3, Opn4, Mc4r, Qrfp, Kcnc2, Pitx3, Frrs1l, Ptchd1, Rai1, Upf3b, Ncor1, Kcnb2, Nr2f6, Rnf13, Pou4f2, Nmu,
Adcyap1r1, Kcnc3, Nox3, Fbxl21, Vamp2, Clock, Vipr2, Naglu, Prom2, St3gal4, Npsr1, Cp, Lepr, Prnp, Nacc1, Slc24a5, Opn5, Slc6a4, Myo3b, U2af1l4, Kansl1, Ciart, Impa1, Tmt1b, Fbxl3,
Btbd9, Csnk1e, Creb1, Rabac1, Pth2r, Dlgap3, Ankfn1, Gpr176, Dnaaf2, App, Slc6a5, Trip13, Scamp5, Zzef1, Fastkd5, Postn, Cacna1g, Nos1, Ghrl, Ccdc7a, Pkp4, Ajap1, Rasd1, Nalcn, Rax,
Tnfrsf1b, Fyn, Rnf10, Npas2, Zbtb4, Rbm4b, Lep, Chn1, Ccl26, Adcy3, Gria2, Lcp1, Prokr2, Tfap2b, Usf1, Meis1, Vsig4, Sik3, Lrrc7, Il6, Hoxb8, Tlr2, Kcna2, Tmub1, Adora2b,
Hcrt, Map6, Gtf2ird1, Bhlhe41, Nr1d1, Cadps2, Crx, Il10, Btg2, Tmem151b, Tmod2, Tnf, Slc8a3, Adcyap1, Ap4e1, Dixdc1, Maged1, Rilpl2, Tpgs2, Atp1a3

Set: MP_ABNORMAL_RHYTHMIC_BEHAVIOR
any anomaly in any specific action or reaction of an organism that recurs with measured regularity
Exact source: MP:0021121
